GO term: regulation of the force of heart contraction
Species: Mus musculus
Database: Gene Ontology annotations
Description: Any process that modulates the extent of heart contraction, changing the force with which blood is propelled.
Identifier: GO:0002026
Synonyms: cardiac inotropy; heart inotropy
Parent terms: is a regulation of heart contraction; is a regulation of biological quality
Child terms with annotated genes: regulation of the force of heart contraction by chemical signal (7); regulation of the force of heart contraction by cardiac conduction (2); positive regulation of the force of heart contraction (5); negative regulation of the force of heart contraction (1)
Aspect: biological process
Evidence codes: IBA biological aspect of ancestor; IEA electronic annotation; IGI genetic interaction; IMP mutant phenotype; ISO sequence orthology; ISS sequence or structural similarity

Genes annotated directly (18):
- Atp1a1 (ATPase, Na+/K+ transporting, alpha 1 polypeptide): acts upstream of or within, IMP PMID:10360172; IMP PMID:15485817
- Atp1a2 (ATPase, Na+/K+ transporting, alpha 2 polypeptide): acts upstream of or within, IMP PMID:10360172
- Atp2a2 (ATPase, Ca++ transporting, cardiac muscle, slow twitch 2): acts upstream of or within, IGI with Pln PMID:10555147
- Cav1 (caveolin 1, caveolae protein): acts upstream of or within, IMP PMID:16380094
- Chga (chromogranin A): involved in, ISS; ISO
- Csrp3 (cysteine and glycine-rich protein 3): acts upstream of or within, IGI with Pln PMID:10555147
- Gaa (glucosidase, alpha, acid): acts upstream of or within, IMP PMID:11328962
- Glrx3 (glutaredoxin 3): involved in, IMP PMID:18258855
- Grk2 (G protein-coupled receptor kinase 2): acts upstream of or within, IGI with Adrb1 PMID:7761854 | involved in, IBA
- Myh6 (myosin, heavy polypeptide 6, cardiac muscle, alpha): acts upstream of or within, IMP PMID:9541509 | involved in, IEA; ISO
- Myh7 (myosin, heavy polypeptide 7, cardiac muscle, beta): involved in, IEA; ISO
- Myl3 (myosin, light polypeptide 3): involved in, IEA; ISO
- Nos1 (nitric oxide synthase 1, neuronal): involved in, IEA
- Nos3 (nitric oxide synthase 3, endothelial cell): involved in, IEA
- Pln (phospholamban): acts upstream of or within, IGI with Csrp3 PMID:10555147; IGI with Atp2a2 PMID:10555147; IMP PMID:9118481
- Prkca (protein kinase C, alpha): acts upstream of or within, IMP PMID:14966518
- Slc8a1 (solute carrier family 8 (sodium/calcium exchanger), member 1): acts upstream of or within, IMP PMID:12767889 | involved in, IBA
- Slc9a1 (solute carrier family 9 (sodium/hydrogen exchanger), member 1): involved in, ISO; IEA

Genes annotated directly: involved in, ISO (7):
- Myl2 (myosin, light polypeptide 2, regulatory, cardiac, slow)
- Myl4 (myosin, light polypeptide 4)
- Adm (adrenomedullin)
- Pde5a (phosphodiesterase 5A, cGMP-specific)
- Apln (apelin)
- Pebp1 (phosphatidylethanolamine binding protein 1)
- Ifng (interferon gamma)

Further genes annotated to more specific terms (6):
- Adrb1 (adrenergic receptor, beta 1)
- Ryr2 (ryanodine receptor 2, cardiac)
- Atp2b4 (ATPase, Ca++ transporting, plasma membrane 4)
- Adrb2 (adrenergic receptor, beta 2)
- Adra1a (adrenergic receptor, alpha 1a)
- Adra1b (adrenergic receptor, alpha 1b)
